Organism: Mus musculus
Source: miEAA, NPInter mature

microRNAs (21):
- mmu-miR-1894-3p
- mmu-miR-6419
- mmu-miR-703
- mmu-miR-27a-3p
- mmu-miR-16-1-3p
- mmu-miR-669f-3p
- mmu-miR-497a-5p
- mmu-miR-1907
- mmu-miR-195b
- mmu-miR-1949
- mmu-miR-466i-3p
- mmu-miR-15a-3p
- mmu-miR-467f
- mmu-miR-322-3p
- mmu-miR-6353
- mmu-miR-329-3p
- mmu-miR-195a-5p
- mmu-miR-466f-3p
- mmu-miR-6342
- mmu-miR-15b-3p
- mmu-miR-362-3p

microRNA set: Asf1b
